pyrimidine-nucleoside phosphorylase activity
Escherichia coli K-12, Gene Ontology annotations

Catalysis of the reaction: pyrimidine nucleoside + phosphate = pyrimidine + alpha-D-ribose 1-phosphate.

Identifier: GO:0016154
Parent terms: is a pentosyltransferase activity
Child terms with annotated genes: uridine phosphorylase activity (2); thymidine phosphorylase activity (2)
Aspect: molecular function
Evidence codes: IBA biological aspect of ancestor; IDA direct assay; IEA electronic annotation

Genes annotated directly (2):
- ppnP (nucleoside phosphorylase PpnP): enables, IDA PMID:27941785; IEA; IBA
- deoA (thymidine phosphorylase): enables, IEA

Further genes annotated to more specific terms (1):
udp
